Imperforate Anus
Homo sapiens, Enrichr library GeDiPNet 2023

Set type: genes associated with a disease
Resource: http://gedipnet.bicnirrh.res.in/

Genes (124):
ABL1, ARVCF, B3GLCT, BCOR, BRCA1, BRCA2, BRIP1, CCDC22, CCNQ, CD19, CD81, CDC45, CDH1, CEP120, CHD7, CHRM3, COMT, COX7B, CR2, CTNNB1, CTNND1, DACT1, DCHS1, DPYS, DYNC2H1,
DYNC2I1, DYNC2I2, EBF2, EMC1, EMC1-AS1, ERCC4, FANCA, FANCB, FANCC, FANCD2, FANCE, FANCF, FANCG, FANCI, FANCL, FANCM, FGFR2, FKRP, FKTN, FMN2, FOXF1, FRAS1, FREM2, FUZ, GATA1,
GDF3, GDF6, GLI3, GP1BB, GRIP1, HCCS, HDAC8, HIRA, HOXD13, HSPA9, ICOS, IFT80, INTU, JMJD1C, KDM6A, KIF7, KMT2D, LARGE1, LONP1, MAD2L2, MED12, MEOX1, MID1, MKKS, MKS1,
MNX1, MS4A1, NAA10, NBN, NDUFB11, NFKB1, NFKB2, PALB2, PCSK5, PIGN, PIGO, PITX2, POMT1, POMT2, PPP2R3C, PQBP1, PRKCD, RAD51, RAD51C, RECQL4, RFWD3, RREB1, RSPO2, SALL1, SALL4,
SEC24C, SEMA3E, SLX4, SPECC1L, TBX1, TBX3, TBXT, TCTN3, TNFRSF13B, TNFRSF13C, TNFSF12, TWIST1, TWIST2, UBE2T, UBR1, UFD1, USP9X, VANGL1, WASHC5, WDR35, WNT3, WNT7A, XRCC2, ZIC3
